Regulon: 3XHMGBOX1 binding targets
Species: Arabidopsis thaliana
Database: Plant Cistrome DAP-seq (O'Malley et al. 2016)
Family: HMG
GEO sample: GSM1925341
Assay: DAP-seq on native, methylated leaf genomic DNA
Peaks: 985
Target rule: peak summit from 1,000 bp upstream to 200 bp downstream of the gene start

Genes with a peak near their start (301):
AAE7, ACBP5, AGC1.7, AMT1;3, AMT1;4, AMT1;5, AOX1A, APG10, ASPGB1, AT1G01540, AT1G04778, AT1G06710, AT1G06960, AT1G09190, AT1G12030, AT1G13990, AT1G14560, AT1G18410, AT1G18420, AT1G20070, AT1G21440, AT1G22600, AT1G25530, AT1G27590, AT1G28040,
AT1G28610, AT1G29480, AT1G31950, AT1G33290, AT1G33440, AT1G48640, AT1G50650, AT1G51990, AT1G56180, AT1G56220, AT1G59960, AT1G63850, AT1G65120, AT1G66620, AT1G69485, AT1G73450, AT1G73560, AT1G73570, AT1G74060, AT1G77770, AT1G79260, AT2G01010, AT2G01020, AT2G01021, AT2G01023,
AT2G02515, AT2G07687, AT2G08986, AT2G14255, AT2G20330, AT2G22060, AT2G23067, AT2G23230, AT2G24580, AT2G25200, AT2G27830, AT2G31920, AT2G32600, AT2G33690, AT2G33855, AT2G36130, AT2G36670, AT2G37035, AT2G37150, AT2G37160, AT2G37370, AT2G40925, AT2G43420, AT2G44640, AT2G45720,
AT2G46230, AT2G47830, AT2G47844, AT2G48080, AT3G01705, AT3G02330, AT3G02340, AT3G04500, AT3G04650, AT3G05602, AT3G06320, AT3G07640, AT3G10030, AT3G10986, AT3G12290, AT3G13882, AT3G15520, AT3G15780, AT3G15830, AT3G19080, AT3G20390, AT3G20430, AT3G23310, AT3G24030, AT3G28320,
AT3G28330, AT3G29330, AT3G41761, AT3G41762, AT3G41768, AT3G41979, AT3G42148, AT3G42150, AT3G44610, AT3G48800, AT3G48810, AT3G50835, AT3G51870, AT3G56120, AT3G61420, AT3G63400, AT4G00085, AT4G00090, AT4G00530, AT4G01335, AT4G02820, AT4G04221, AT4G04223, AT4G08867, AT4G12090,
AT4G12280, AT4G12830, AT4G15520, AT4G15710, AT4G17760, AT4G20095, AT4G20770, AT4G22350, AT4G24090, AT4G25290, AT4G25300, AT4G27270, AT4G27280, AT4G29310, AT4G29700, AT4G31350, AT4G32340, AT4G36600, AT4G37895, AT4G38560, AT4G39952, AT5G01015, AT5G01910, AT5G01970, AT5G03030,
AT5G03285, AT5G04160, AT5G05240, AT5G06410, AT5G07225, AT5G07230, AT5G10340, AT5G14990, AT5G15870, AT5G15880, AT5G16430, AT5G18140, AT5G18210, AT5G19930, AT5G19940, AT5G21960, AT5G22870, AT5G26090, AT5G27970, AT5G40510, AT5G41850, AT5G43540, AT5G43550, AT5G44495, AT5G44500,
AT5G44570, AT5G48560, AT5G49555, AT5G50360, AT5G50740, AT5G57625, AT5G57710, AT5G58450, AT5G59960, AT5G61610, AT5G62080, AT5G63680, AT5G64450, AT5G65990, AT5G66260, AT5G66590, ATKRS-1, ATP-PRT2, BKI1, BRCA2B, BRM, BSK1, BZIP61, CBF1, CEN2,
CGLD27, CIPK18, CLE14, COL3, COR413-PM2, COR47, Cpn60beta2, CSLB01, CSN6A, CSTF64, CXE20, CYP709B2, CYP710A2, CYP71B21, CYP78A6, CYP89A3, ECR1, ECT2, EDA3, ELF7, emb2731, EMB976, EXPA9, FBX2, FIP1,
FLD, GA2, GDU4, GNA1, GSA2, GulLO3, HMGB6, HSF1, IDH-V, IQD24, KCR2, LBD11, LEA18, LIF2, LON3, LUL2, MBD12, MBD7, MC4, MCM10, MED22B, MED9, MEF18, MIPS3, MSL6,
MURE, MYB305, NATA1, NDL3, NIR1, NTRB, OEP16-3, PAI2, PDIL5-1, PERK14, PETE1, PGL4, PHB4, PHS1, PIN3, POLA3, PSBW, PTAC6, PYL7, RALFL32, RAS1, RBR1, RS40, RS41, SARA1A,
SEC8, SGB1, SIP1, SPIK, SQE6, SS3, STN8, SYTA, TAF15b, TBL30, Tic20-V, TIM44-1, TOP1BETA, TRX z, UGT85A2, UGT85A5, UGT85A7, UMAMIT46, UMAMIT47, UPL6, VDAC4, VSR7, WIN1, WRKY20, XRCC2,
XRN3
